steatotic liver disease
Saccharomyces cerevisiae S288C, Alliance of Genome Resources disease annotations

A lipid storage disease characterized by the accumulation of large vacuoles of triglyceride fat in at least 5% of hepatocytes.

Identifier: DOID:9452
Synonyms: fatty change of liver; fatty liver; fatty liver disease; hepatic lipidosis; hepatic steatosis; hepatosteatosis
Parent terms: is a liver disease; is a lipid storage disease
Child terms with annotated genes: metabolic dysfunction and alcohol associated liver disease (15); metabolic dysfunction-associated steatotic liver disease (58); Reye syndrome (8)
Evidence codes: IEA electronic annotation; ISS sequence or structural similarity

Associated genes (42):
- ACC1 (acetyl-CoA carboxylase ACC1): implicated via orthology, IEA based on Acaca (Rno), Acacb (Rno)
- ADO1 (adenosine kinase): implicated via orthology, IEA based on Adk (Mmu)
- AIM14 (putative metalloreductase): marker via orthology, IEA based on Nox4 (Rno)
- ALT1 (alanine transaminase ALT1): marker via orthology, IEA based on GPT (Hsa)
- ALT2 (alanine transaminase ALT2): marker via orthology, IEA based on GPT (Hsa)
- ARG3 (ornithine carbamoyltransferase): marker via orthology, IEA based on Otc (Rno)
- BPT1 (ATP-binding cassette bilirubin transporter BPT1): marker via orthology, IEA based on Abcc2 (Rno), Abcc3 (Rno)
- CPA2 (carbamoyl-phosphate synthase (glutamine-hydrolyzing) CPA2): marker via orthology, IEA based on Cps1 (Rno)
- CTA1 (catalase A): marker via orthology, IEA based on Cat (Rno)
- CTT1 (catalase T): marker via orthology, IEA based on Cat (Rno)
- DGA1 (diacylglycerol O-acyltransferase): implicated via orthology, IEA based on Dgat2 (Rno)
- ECM38 (gamma-glutamyltransferase): marker via orthology, IEA based on GGT1 (Hsa)
- EMI2 (putative glucokinase): implicated via orthology, IEA based on Gck (Rno)
- FAT1 (long-chain fatty acid transporter FAT1): marker via orthology, IEA based on Slc27a4 (Rno)
- FIS1 (Fis1p): marker via orthology, IEA based on Fis1 (Rno)
- FRE5 (putative ferric-chelate reductase): marker via orthology, IEA based on Nox4 (Rno)
- FRE8 (putative ferric-chelate reductase): marker via orthology, IEA based on Nox4 (Rno)
- FZO1 (mitofusin): marker via orthology, IEA based on Mfn2 (Rno)
- GLK1 (glucokinase): implicated via orthology, IEA based on Gck (Rno)
- HFA1 (acetyl-CoA carboxylase HFA1): implicated via orthology, IEA based on Acaca (Rno), Acacb (Rno)
- HST1 (histone deacetylase HST1): implicated via orthology, IEA based on Sirt1 (Mmu)
- HXK1 (hexokinase 1): implicated via orthology, IEA based on Gck (Rno)
- HXK2 (hexokinase 2): implicated via orthology, IEA based on Gck (Rno)
- IZH1 (PAQR-type receptor): marker via orthology, IEA based on Adipor2 (Rno)
- IZH3 (Izh3p): marker via orthology, IEA based on Adipor2 (Rno)
- KAR2 (Hsp70 family ATPase KAR2): marker via orthology, IEA based on Hspa5 (Rno)
- LAG1 (sphingosine N-acyltransferase LAG1): implicated, ISS based on CERS2 (Hsa) PMID:29626628
- MET12 (methylenetetrahydrofolate reductase (NAD(P)H) MET12): implicated via orthology, IEA based on MTHFR (Hsa)
- MET13 (methylenetetrahydrofolate reductase (NAD(P)H) MET13): implicated via orthology, IEA based on MTHFR (Hsa)
- MGM1 (dynamin-related GTPase MGM1): marker via orthology, IEA based on Opa1 (Rno)
- NSG1 (Nsg1p): marker via orthology, IEA based on Insig1 (Rno)
- NSG2 (Nsg2p): marker via orthology, IEA based on Insig1 (Rno)
- PHO8 (alkaline phosphatase PHO8): marker via orthology, IEA based on ALPL (Hsa)
- PKC1 (protein kinase C): implicated via orthology, IEA based on PRKCD (Hsa)
- POX1 (acyl-CoA oxidase): marker via orthology, IEA based on Acox1 (Rno)
- SCH9 (serine/threonine protein kinase SCH9): marker via orthology, IEA based on Akt1 (Rno)
- SIR2 (NAD-dependent histone deacetylase SIR2): implicated via orthology, IEA based on Sirt1 (Mmu)
- TEP1 (putative phosphatidylinositol-3,4,5-trisphosphate 3-phosphatase): implicated via orthology, IEA based on Pten (Mmu) | marker via orthology, IEA based on PTEN (Hsa), Pten (Rno)
- TRX1 (thioredoxin TRX1): marker via orthology, IEA based on Txn1 (Rno)
- TRX2 (thioredoxin TRX2): marker via orthology, IEA based on Txn1 (Rno)
- TRX3 (Trx3p): marker via orthology, IEA based on Txn1 (Rno)
- YCF1 (ATP-binding cassette glutathione S-conjugate transporter YCF1): marker via orthology, IEA based on Abcc2 (Rno), Abcc3 (Rno)

Further genes annotated to more specific terms (49):
- ACT1 (actin)
- ALD2 (aldehyde dehydrogenase (NAD(+)) ALD2)
- ALD3 (aldehyde dehydrogenase (NAD(+)) ALD3)
- ALD4 (aldehyde dehydrogenase (NADP(+)) ALD4)
- ALD5 (aldehyde dehydrogenase (NAD(P)(+)) ALD5)
- ALD6 (aldehyde dehydrogenase (NADP(+)) ALD6)
- ALY1 (Aly1p)
- ALY2 (Aly2p)
- ATG12 (Atg12p)
- ATG5 (Atg5p)
- ATG7 (Atg7p)
- ATP1 (F1F0 ATP synthase subunit alpha)
- CDC19 (pyruvate kinase CDC19)
- CSR2 (Csr2p)
- CTS2 (putative chitinase)
- DAP1 (Dap1p)
- ECM21 (Ecm21p)
- GLR1 (glutathione-disulfide reductase GLR1)
- HMG1 (hydroxymethylglutaryl-CoA reductase (NADPH) HMG1)
- HMG2 (hydroxymethylglutaryl-CoA reductase (NADPH) HMG2)
- HMS1 (Hms1p)
- HOG1 (mitogen-activated protein kinase HOG1)
- HST2 (histone deacetylase HST2)
- LDB19 (Ldb19p)
- MHT1 (S-adenosylmethionine-homocysteine S-methyltransferase MHT1)
- OLE1 (stearoyl-CoA 9-desaturase)
- OPI3 (bifunctional phosphatidyl-N-methylethanolamine N-methyltransferase/phosphatidyl-N-dimethylethanolamine N-methyltransferase)
- PEP4 (proteinase A)
- PYK2 (pyruvate kinase PYK2)
- RAD6 (E2 ubiquitin-conjugating protein RAD6)
- RIM8 (Rim8p)
- ROD1 (Rod1p)
- ROG3 (Rog3p)
- RPN8 (proteasome regulatory particle lid subunit RPN8)
- SAM50 (SAM complex subunit SAM50)
- SOD1 (superoxide dismutase SOD1)
- SOD2 (superoxide dismutase SOD2)
- STE23 (metalloendopeptidase)
- STE24 (zinc metalloprotease)
- STE6 (ATP-binding cassette a-factor transporter STE6)
- TRE1 (Tre1p)
- TYE7 (Tye7p)
- UBR1 (E3 ubiquitin-protein ligase UBR1)
- UBR2 (putative ubiquitin-protein ligase UBR2)
- VPS30 (beclin 1)
- YDC1 (alkaline dihydroceramidase)
- YOL075C (uncharacterized protein)
- YPC1 (phytoceramidase)
- ZWF1 (glucose-6-phosphate dehydrogenase)
